# Increased Airway Responsiveness MP:0001952

Organism: Mus musculus
Source: Enrichr library MGI Mammalian Phenotype Level 4 2024
Set type: genes associated with a phenotype
Resource: http://www.informatics.jax.org/

Genes (17):
- Aqp5 (aquaporin 5)
- Ccr3 (C-C motif chemokine receptor 3)
- Grk5 (G protein-coupled receptor kinase 5)
- Hc (hemolytic complement)
- Icam2 (intercellular adhesion molecule 2)
- Ifng (interferon gamma)
- Il4ra (interleukin 4 receptor, alpha)
- Itga9 (integrin alpha 9)
- Lamp3 (lysosomal-associated membrane protein 3)
- Lpar2 (lysophosphatidic acid receptor 2)
- Runx3 (runt related transcription factor 3)
- Spred1 (sprouty protein with EVH-1 domain 1, related sequence)
- Sstr4 (somatostatin receptor 4)
- Stard7 (StAR related lipid transfer domain containing 7)
- Tacr1 (tachykinin receptor 1)
- Tbx21 (T-box 21)
- Ticam1 (TIR domain containing adaptor molecule 1)
